histone phosphorylation
Homo sapiens, miEAA, miRPathDB GO Biological process mature

microRNAs (13):
hsa-miR-26a-5p hsa-miR-181a-5p hsa-miR-148a-3p hsa-miR-6083 hsa-miR-410-3p hsa-miR-92a-3p hsa-miR-33a-5p hsa-let-7b-5p hsa-miR-223-3p hsa-miR-24-3p hsa-miR-193b-3p hsa-miR-101-3p hsa-miR-543
